Organism: Schizosaccharomyces pombe
Source: Gene Ontology annotations
Aspect: biological process
Evidence codes: IBA biological aspect of ancestor; ISO sequence orthology

Genes annotated directly (2):
- pfd5 (prefoldin subunit 5): involved in, IBA
- uri1 (prefoldin-like protein): involved in, ISO

GO term: RNA polymerase I assembly
The aggregation, arrangement and bonding together of a set of components to form the eukaryotic RNA polymerase I complex.
Identifier: GO:1990113
Synonyms: DNA-directed RNA polymerase I complex assembly; RNA Polymerase I complex assembly
Parent terms: is a protein-containing complex assembly
